Organism: Xenopus laevis
Source: Gene Ontology annotations
Aspect: biological process
Evidence codes: ISS sequence or structural similarity

Genes annotated directly (3):
- dhx9.L (DEAH-box helicase 9 L homeolog): acts upstream of or within, ISS
- fmr1.L (fragile X messenger ribonucleoprotein 1 L homeolog): acts upstream of or within positive effect, ISS
- fmr1.S (fragile X messenger ribonucleoprotein 1 S homeolog): acts upstream of or within positive effect, ISS

Further genes annotated to more specific terms (6):
- ago2.L (argonaute 2, RISC catalytic component L homeolog)
- ago4.L (argonaute 4, RISC catalytic component L homeolog)
- ddx6.L (DEAD-box helicase 6 L homeolog)
- ago2.S (argonaute 2, RISC catalytic component S homeolog)
- cnot7.S (CCR4-NOT transcription complex subunit 7 S homeolog)
- ago3.L (argonaute 3, RISC catalytic component L homeolog)

GO term: miRNA-mediated post-transcriptional gene silencing
A post-transcriptional gene silencing pathway in which regulatory microRNAs (miRNAs) elicit silencing of specific target genes. miRNAs are endogenous 21-24 nucleotide small RNAs processed from stem-loop RNA precursors (pre-miRNAs). Once incorporated into a RNA-induced silencing complex (RISC), miRNAs can downregulate protein production by either of two posttranscriptional mechanisms: endonucleolytic cleavage of the RNA (often mRNA) or mRNA translational repression, usually accompanied by poly-A tail shortening and subsequent degradation of the mRNA. miRNAs are present in all the animals and in plants, whereas siRNAs are present in lower animals and in plants.
Identifier: GO:0035195
Synonyms: gene silencing by microRNA; gene silencing by miRNA; microRNA-mediated gene silencing
Parent terms: is a regulatory ncRNA-mediated post-transcriptional gene silencing
Child terms with annotated genes: miRNA-mediated gene silencing by inhibition of translation (5); miRNA-mediated gene silencing by mRNA destabilization (3)
